Factor: NFYB (nuclear transcription factor Y subunit beta) (part 2 of 2)
Species: Homo sapiens
Database: GTRD 20.06
Method: at least one ChIP-seq meta-cluster of the factor in the promoter, -1000 to +100 bp from the transcription start site

Bound genes, continued:
TRIB2, MED7, PBX1, LYSMD3, SCGB2B2, GBF1, DDX49, SEC22C, GPHRB, UPF2, EXTL3, FTO, KLHL29, AL365436.2, DHX30, WNT16, ATL3, HOXB9, RPN1, ZMYM3, EMC3, CKAP2-DT, RALB, SOCS4, TRADD,
BOP1, DTWD1, MAP3K9, JUND, ZNF491, PTPN18, RECQL4, C12orf75, EEF1E1, NUDT16-DT, PDXDC2P-NPIPB14P, ENSG00000245904, PEX3, ENSG00000213999, TPRN, IL6ST-DT, AMD1, CCDC116, RCAN1, OXLD1, DNAJB5-DT, HSPD1, BAZ1B, DNAJC7, BRK1,
ABHD2, ERCC2, FAM120B, CRY1, CACNA1A, PLEKHM1, RBL1, SLC33A1, TSKU, ENSG00000271855, KMT2E, MEAK7, CCDC14, BCKDHA, SRSF3, TRNAU1AP, TMEM165, CACUL1, SCFD2, SENP3, ENSG00000206417, TRIM11, DYNC1H1, GMDS, UBFD1,
STXBP5-AS1, MORF4L1, METRN, MTM1, PSMC3IP, XIST, ENSG00000258101, TBP, SOCS7, ARMC1, LSM1, PGAP4, USP2, NR1H2, ACTR3B, NPTN, AC036222.1, MACF1, LAMTOR1, E2F1, LOC105377134, TDP1, ZNF764, WDR91, HBG1,
ISOC2, PPAN-P2RY11, LINC01409, HSD17B10, XRRA1, DLD, TOMM34, EOLA2, RSPH14, PHLDB1, ATF7, RNF157-AS1, GACAT1, LTAP1, AASDHPPT, AC005288.1, MANEA-DT, ING3, THAP3, DHPS, MARCHF2, ENSG00000280439, CIMIP6, DHCR7-DT, B9D1,
TCF15, NOS3, AC011445.2, EHD4, AARS1, SMNDC1, PLD3, CRY2, MDC1, DGCR8, SMAD2, THAP8, TIGAR, RAB3A, DMAC2, USF3, ENSG00000259685, FOCAD-AS1, FGD4, SCAMP4, ZNF44, ATP1B1, PRR13, C2orf76, ABT1,
PPP1R3C, TMX2-CTNND1, FGD5-AS1, ZNF584, ENSG00000230530, MECOM, ENSG00000273004, PPP1R13B, DHCR24, IK, ENSG00000224311, GNAS-AS1, ZMYM5, NEMP1, ADGRF3, C21orf58, PSMA6, LOC105375747, KDM4B, TMED7-TICAM2, MLEC, ENSG00000227110, NPHP4, SOX12, PPP1R7,
ADAMTSL5, MEX3B, CCT3, DHCR7, SDAD1P1, PGD, LOC105372295, RBBP6, BBIP1, ENSG00000277602, MIB1, ENSG00000249359, EPB41, LANCL1, ENSG00000237301, AL662884.1, SNORA78, FLVCR1-DT, AP001437.1, CETN3, ZNF749, CRTC3-AS1, GABRQ, ARHGAP18, ZNF34,
SNRNP25, RFX1, TMC5-AS1, AP001062.2, ZNF830, MED25, CEP290, MYH9, ARL2BP, CAB39L, PAFAH2, TMEM52, VPS26B, HGS, LTBP1, MAPK15, TIPE1, U8, CTCFL, PGAP2, ATP6V1G1, THAP1, CEP295, TENT5B, AL049747.1,
FOXJ1, GADD45B, ENTPD1-AS1, RANBP2, MIIP, FLVCR1, RNU6ATAC, PPIA, CLK3, ANKRD37, TBX18, KCNC3, ENSG00000203321, DCAF17, NCBP2, STAT1, CKAP2, TDRKH-AS1, PSKH1, TBC1D22B, CARNMT1, TCEANC, ENSG00000254979, ENSG00000248101, MYL6,
DHRS7B, XPO4, TIMM44, DNAJC14, PSMC4, MAPKBP1, MMACHC, AKAP11, TPCN2, TLCD3B, DST, RN7SKP114, NADK2, ODF2, RUNX2, PIGA, PSMD4, ZSCAN5A, CNTN1, RER1, AL353708.1, DYNC2LI1, TANC1, MSMO1, ZNF143,
H2BC9, ENSG00000256128, ENSG00000224786, PDCD6, PDE4A, IDH2, TUSC2, CSTF1, MTHFR, AL391422.2, TEF, DDX11, NUBP2, ELAVL1, UBR5, ZNF90, ENSG00000236269, TCTN2, TRIP10, ARHGAP11B-DT, LINC02226, SELENOF, SLC31A1, KHSRP, SRSF4,
THBS3-AS1, EEF1G, ALDH6A1, AC027307.1, DPP3, FAM32A, DCTN3, MIB2, SIRT6, RGS16, PRADC1, SAP30L, RPAIN, HMGN3, ENSG00000197912, CHPF, TNFAIP1, IBA57-DT, ENSG00000267740, C19orf73, SDCBP2-AS1, ENSG00000255966, ENSG00000248925, CKB, AC009950.1,
MXD1, FASN, TMCO1, RBBP4, ENSG00000232065, VKORC1L1, ENSG00000260302, WDR77, ENSG00000152926, ATP6V0E2-AS1, ASTE1, TMEM135, XPOT, HMGB3, H2AC11, C1orf50, LOC100420083, CEBPG, GTSE1-DT, KIF6, SRGAP3, ST6GALNAC6-1, PARP3, AP003068.1, ETFRF1,
LINC01134, B9D2, GMPR, ARL5B, CALCOCO2, TPP1, MORN5, ENSG00000267179, MPP1, ELMOD3, HSPA1L, SCART1, BBX, H4C1, DYNC2I2, FBN3, KCNN3, SLC2A8, UBE2D3, TIPIN, SDF2L1, STON2, LSS, FAM20B, H2BC6,
PHF19, SLC60A2-DT, NUP93-DT, AGPS, NFIA, ENSG00000226819, ANKMY1, EMG1-1, PPP1R10, ADAM29, PRPF40A, STAMBP, RRN3, PIGF, PISD, PXMP4, MARS2, AC005759.1, GADD45A, TAF4, AP006623.1, ENSG00000260475, SLC17A9, ZNF587B, NABP2,
CCNE2, ANKMY2, NXPE3, AKR1D1, CHCHD2, ENSG00000280734, PPME1, CCDC146, RESF1, PTPA, H4C3, SPDYC, AC092143.2, TGFBR3, SPOP, CD82, ODAD3, PPOX, TTC14-DT, UBTD2, NR2C2, AC015795.1, RAB26, SFXN5, ZFP64,
SNORD104, NUP88, ILF3-DT, MIER3, ENSG00000269038, RFX2, DRC3, LINC02288, AC126175.2, GOLGA2, SEC61G-DT, CIPC, CALM2, RNF6, FANCB, MTTP, FBXO11, SNRNP40, TPD52L2, LINC01756, AL139412.1, ZNF670-ZNF695, WDR25, NUDT22, LMBRD2,
B3GALT6, RGMA, MICALL2, RNF8, KMT5A, AL158152.2, TFE3, FADS2, DDIAS, ZSWIM6, MKNK2, RAVER1, ARL2, TRNT1, SNHG10, LRRC20, PIGW, STX6, SP8, DOCK4, EPS15, ATP5IF1, TMEM201, MAP3K7CL, RPA2,
MIX23, LOC102723324, ENSG00000262879, ERCC1, KCNJ2, APOLD1, ATAD1, SUSD4, DROSHA, MIGA2, PLPP7, THNSL1, PRR11, AL353801.3, MAPK9, TOR3A, MED13, DPF3, AC137590.2, IGFLR1, ADO, LINC00690, GOT1-DT, DHX38, C3,
ACTL6B, ENSG00000253917, PDE1B, ENSG00000255835, TCTN3, PIK3C3, RAB30-DT, HIF1A, ZNF441, SLC26A2, TTLL9, UBE2Q1, ZNF436-AS1, MAP3K11, SMARCA2, QARS1, ESYT2, LINC01569, DMAC2L, DAZAP1, ABITRAM, PCK2, PXMP2, H2BC7, RNF121,
SF3B5, HIRIP3, CHAC1, ENSG00000223734, RAB27A, BTG2-DT, APOBEC3B, PSMD10, RNF139-DT, ZBTB48, CFAP20DC, ETV4, UFD1, PCGF3-AS1, OXNAD1, HEPH, LLGL2, FBXL2, ACAT1, RBM15-AS1, BRAP, ENSG00000227702, AL137856.1, CMC4, TFDP2,
BAZ1A, AP2S1, DUSP19, BAD, ZDHHC12, ENSG00000273472, CDNF, ENSG00000259080, ENSG00000231154, FAM161A, GPN3, NAP1L1, TGIF1, VAMP7, SERTAD3, MYLIP, DUSP18, IFT74-AS1, HLA-DMA, CCDC13, FANCA, H1-4, TAOK2, AC091965.1, UPP2,
MBNL1, SLC44A2, ENSG00000203761, AC026202.2, LSM4, TYK2, ZNF689, PLEKHA8, H2AC7, HIF3A, DHX57, AP000936.1, STRADB, ZNF169, LOC105274304, SDR39U1, CDC23, IQCE, ABCA11P, GOLIM4, CSNK1G1, RNF223, TMPO, ENSG00000259702, KBTBD8,
LMTK3, NVL, RAP2B, NUDT15, CBX7, SON, LSM8, ZBTB3, EXOSC1, AC135050.5, AC009309.1, ZNF8, TP53INP1, STT3A-AS1, FDFT1, KIF14, CFAP99, LOC105372725, RSPH1, SLC35E1, RPS11, GRB2, SYT12, ZNF775, CHKB-CPT1B,
METTL14-DT, ACTN1-DT, AC087623.2, TUBB, TMEM8B, RHOA, MEI1, TXNDC9, PPP1R13B-DT, ZNF526, PMF1, SANBR, LOC100507384, PDS5B, PLSCR1, HNRNPR, SNORA26, PPIL1, NR3C2, IFRD2, CDKN1B, PCDH9, EFR3B, TTLL6, TUBG1,
SLC11A2, ESYT1, RRBP1, CCDC77, NEURL4, IP6K1, ENSG00000206828, MYH10, ZNF706, VBP1, ZCCHC7, RAB36, AC002310.4, RUSC1, NAIF1, PPP1R3E, ENSG00000268643, SERP1, H3-3B, ERCC6L, TRMT2A, ZNF737, BLTP2, ENSG00000225760, RAD9A,
LOC100288637, G3BP2, RPLP2, MPP2, GYS1, PNPT1, ZNF2, RYR1, CLTA, TBCCD1, CACNA1G, DCAF7, KRR1, ZNF768, AC018653.3, PRRC2C, GMPPB, ENSG00000269859, DPP9, ZCCHC12, ENSG00000239969, DAD1, CCHCR1, MAF1, RPS27A,
ENSG00000255432, GTF2E1, PGBD5, TPGS1, CDK5, SYT3, MON2, PSMB9, UBL7, COQ6, ATP5MC1, CPED1, RCN3, RNF4, DLGAP1-AS6, COG2, CRAT, JPT1, EDF1, ATF2, NANOS1, SP1, AC093459.1, LARP4B, MIR3913-1,
SMKR1, JUNB, AKTIP, MACO1, TTLL11, ALDH4A1, ENSG00000241621, LHX1-DT, CSE1L-DT, TECPR1, RBBP7, NUP153, CHKB-DT, THEM6, PTCH1, EMX1, DCBLD2, LINC01467, MAVS, IP6K2, MINDY2, ATP5F1E, PEX1, WDR37, PDZD7,
AC069148.1, CYSTM1, NAA11, AL118558.3, ZSCAN20, ENTPD5, UBC, KHDC4, LRRC45, ST8SIA6, CHTF18, DPCD, METTL14, FAM47E, NBR1, SLC35F2, ERF, YPEL5, DHX15, LHX6, AKAP17A, NFE2L1-DT, SLC16A13, UBR7, ZNF391,
VWA3B, LNP1, H2BC13, CDK13, ENSG00000260123, TTC41P, ENSG00000272888, CADM2, DNAH6, ZNF211, RAD54L, ZNF410, PRR36, AL356441.1, ENSG00000281010, XXYLT1, APEX1, IKBKG, SLC41A1, DICER1-AS1, ARL3, FKBP2, CCNA2, AC093249.2, RELL1,
SUV39H1, HSF2, ELOB, CCT6P1, ZNF551, RNGTT, ALKBH7, GCAT, MIR4754, NEU1, FEM1C, REXO2, GDI2, NGDN, EEPD1, UHRF1, ZNF891, DDX10, ITFG1, ELAC2, ENSG00000263293, ATG9A, TRIP12, CTSC, NCEH1,
SNX12, WAS, EXOC4, AGFG2, ACAT2, ALG5, ENSG00000269961, SRPRB, DDA1, SET, SLC25A42, KLF5, AL590787.1, RAD51AP1, ENSG00000227671, ZBTB18, PTPRS, ENSG00000280247, LINC02377, CHCHD7, CYB5B, MSH6, LRIG1, ABR, AC083843.2,
AC007384.1, STK40, GNG5, ETFA, ENSG00000245322, ROGDI, AL135905.1, ENSG00000273734, ATP2C2, YWHAE, PDP2, LIPG, HMG20B, DEPDC7, ANAPC15, FAM174B, CDC45, PABPC1L, KLHL25, HBG2, PGM3, ATP2A1-AS1, GRK4, SLC45A4, GTF2IP12,
ZNF417, OSTF1, PIWIL2, ANKRD16, TRMT1, RTBDN, CKAP5, GALNT2, MLLT1, PLEKHH3, HDAC11-AS1, C9orf40, NAA10, INTS4, RAB29, SLC19A2, AC098934.4, ENSG00000239985, BICRAL, QPCTL, MAFB, TRAK2, KRCC1, STING1, SMCR8,
CCAR1, PSD4, ELL, CPS1, SPTSSA, SGK3, PI4K2A, MIER1, AC069185.1, ZC3H3, ECSIT, AC024651.2, DHRS11, RNF5, ENSG00000275198, TK1, ZNF564, TBCB, USP14, DMWD, DMXL1, ATF6B, AGAP3, MIR1205, BAMBI,
NUDCD2, COX6A1, HIP1, ENSG00000256151, RPP40, TMEM70, UTP23, TOP3A, IMMP1L, RAB1A, DPH3, HMGN1, KDM3A, IDH1, ENSG00000263551, USP39, PRR19, HOXB-AS1, NRN1L, ENSG00000256906, PPRC1, LOC101928782, ATP6AP2, PIMREG, NOP56,
C5orf22, CALM3, CORO1C, ATP2B1, NCK2, MIS18BP1, HINFP, DCP2, ZSWIM9, NCKAP1L, PEF1, PHTF2, STX5-DT, ZNF85, AGPS-DT, STAG3L1, CAMTA1, HJV, KCNJ2-AS1, CENPT, PM20D1, ENSG00000215120, CEP70, TUBGCP6, CABLES2,
RNFT2, DBP, BRIP1, TECR, HINT1, ENSG00000258728, TARS1, ERAL1, NHP2, HSF1, ZNF341-AS1, AL355001.2, MTRR, TRMT6, USP5, GRPR, MANF, ENSG00000272410, CKAP2L, SHKBP1, STMN3, RPS4XP16, PIGT, SPRING1, TAB2,
ENSG00000280277, LOC101928893, RFX5, OLA1, ENSG00000255977, EMC7, CPAP, CYP2U1, AC026191.1, ING2, AMOT, GINS4, MAD2L1BP, MAPK1, CBX4, LOC105379109, LOC101927572, CDH15, HNRNPA0, SMIM30, MEF2D, RHPN1, FHOD1, SLC68A1, ST8SIA4,
ANKRD17, MAP3K12, NKIRAS2, AL139246.5, ZNF821, ZFPM2, VAC14, ZNF100, CYP2R1, AC025287.2, ADAT3, MCM3, TCP1, AP1AR, MTMR4, MBNL2, ENSG00000269761, CYSRT1, WDR70, ELMOD2, MNX1, ADNP2, ENSG00000261487, LIN37, NUCKS1,
MAP3K14, GNA11, ZNHIT3, USPL1, LOC124904634, LPIN2, ZW10, DNAJB9, PYCR1, CHD2, UBALD1, TSPOAP1-AS1, OTUD5, EPHA4, CRIPT, RAB40C, HEATR5A, CEP192, TNKS, FRMD8, ORMDL1, TBC1D25, CNOT1, ENSG00000261202, LIMD2,
PIF1, KDM4D, CCDC12, PLCL1, LIG1, ACTR2, DPY19L1, ZNF839, SRP14-DT, C12orf60, RUVBL2, RMI1, PTP4A1, H3C8, SNX11, SHC1, CAP1, ZNF626, DHDH, STIM1, EIF2B2, UBB, AP1S1, NEK10, KCNAB1,
EFCAB13, SIKE1, NDEL1, COA4, BAHCC1, EIF1, NMRK1, CCM2, ARVCF, EIPR1, WRAP53, CIRBP, AHCYL2, WDR83, STXBP5L, AC105137.2, BNIP2, SLC25A19, AC022007.1, AKR1C2, ENSG00000231188, AC015849.2, CHKA, AC008738.1, HMBS,
MAFA, RNF227, FOXRED2, BBS12, KLHL6, C6orf62, TRIM28, AIRIM, AP000721.2, NOSIP, AC008750.5, PSME3IP1, SRGAP2, PFDN5, MAFG, ENSG00000263212, SPIDR, CDR2, MAPKAPK3, IFI27L1, CCDC167, CASP8AP2, EIF4A1, SLC13A4, MLF1-DT,
LYPLA1, KYAT3, LINC00869, NT5DC2, NKD1, YIPF4, C1orf185, CCDC159, MTRFR, EHBP1, SCRN2, NOPCHAP1, SRPRA, C1GALT1, XRCC6, ADAD2, HMGCS1, JAKMIP1, LINC02202, HTRA2, MZF1, SBF1, LINC02210-CRHR1, ZNF791, SIDT2,
VCP, RBM27, FBXO25, ENSG00000272645, SLC12A9, ZNF559-ZNF177, HIKESHI, TBC1D2, ENSG00000267148, AC034102.3, LENG1, LINC01970, TMEM69, ENSG00000232504, CFAP58, HAUS7, GALNS, MED30, SEPTIN7P9, ENSG00000228354, RRM2, SHCBP1, ISY1, MAN2C1, CDC20,
PDXP-DT, CYREN, HSPA14, UBTD1, GTPBP6, ZNF252P, PEX5L-AS2, APH1A, FUT8, ENSG00000282827, WDPCP, NAV2, RBL2, TMEM160, AL133232.1, SAT2, FBXL20, TSPAN13, CDK2, ANP32E, CCNG1, ARL13B, PC, ENSG00000277142, NRXN2,
NDUFV2-AS1, YIPF6, PPP1R3F, RDH10-AS1, USP54, TTC14, PDK2, H2AC4, GLUL, ALDOA, TAF8, MRPL53, TTC21B, TEDC1, BAIAP3, TMEM9, FPGS, DGUOK, UVRAG, HLA-E, ENSG00000235944, ENSG00000279491, ENSG00000280177, CNBP, RALBP1,
KIF22, NUDT18, CNOT6, MIR3143, ERICH1, ZNF595, PHF12, AL513320.1, AC011498.1, POP1, RPS26, GIHCG, ILF3, SEZ6L2, H3C7, HAGH, PPP2R5D, AIFM1, YJU2, TIGD3, HAPSTR1, AK2, HOOK2, PSMD14, WRAP73,
PEDS1, CEP97, ADGRD1, ENSG00000279369, LZTFL1, MFN1, CDC25B, TSN, ATRX, ALPK1, CT55, NUAK2, TASOR, NACA, STAG3L3, BRPF3, EIF5, HJURP, CATSPERE, RMND5A, FDXR, ERRFI1, SNORD43, H3C13, ZNF513,
TMCC2, NFYB, TOR2A, MAGI3, KDM6A, SH3GL3, DCUN1D5, SEMA4F, SLC4A2, SNRPG, HSDL1, EEF2KMT, SLAIN1, TRIM26, ENSG00000234494, ENSG00000273062, SCAMP3, GNE, ENSG00000188185, KAT8, ZNF708, AL160313.1, SRSF1, FAAP24, ZNF429,
AC009133.4, TMEM9B, ETV2, LMLN, RRAGC, AC079907.1, PTP4A3, APEH, EFNB1, SH3BGR, KANTR, C1QTNF6, FAAP100, PKMYT1, PINX1, AD000671.3, SOAT1, GTF2E2, SKP2, LOC100996660, TTC23L, ACSL3, RELCH, POLR1E, THUMPD3-AS1,
CHMP4A, PTPN4, WDR45, ZNF92, HSPA13, ENSG00000255073, RFT1, GTF3C5, NUFIP1, TCEA2, ZNF367, PPP4R3B-DT, POLR3GL, LINC01607, WASHC3, NUDT16, ACOT7, GAPDH, CAPN5, INSIG1, RPLP0, ENSG00000243479, SLC7A8, ZBTB22, EDA,
AP001160.3, RBFA, AC025766.1, DPY19L3-DT, PEX2, TFB1M, ZSWIM3, CCNJ, PRR29, SPATA24, CENPI, CDK11A, SNHG33, ZSWIM4, ZNF273, AP4M1, AP005273.1, PPP1R16A, PPHLN1, ENSG00000255517, ABCC8, MDM2, PRMT5, HMGB2, TUBA4A,
GGCT, ERAP1, VMAC, HYI, PEX16, ALKBH5, ABTB3, AHCTF1, AC087239.1, LINC01234, KCNK1, HNRNPK, KLRG1, POP5, AC022188.1, MOB3A, GPR158, PSMD14-DT, VIRMA-DT, RAB8B, BAHD1, ENSG00000228350, ENSG00000258790, CHCHD6, LIMK2,
PGAP3, SERPINH1, BUB1, ECT2, ENSG00000272931, MOSPD3, ATP2A2, ENSG00000256044, HIGD1A, FOXO1, RBM14-RBM4, TEAD4, SBDSP1, QTGAL, FAABTP, H2BC21, SUOX, DNAAF1, NCAPD2, TXNRD1, FZD8, MYH9-DT, GDAP2, ZNF57, TMEM60,
TBX6, SOX6, MCCC2, BZW2, RIMBP2, MPC2, SS18L2, SLC30A8, RASGEF1C, LINC02181, H3C4, RRM1, ZNF678, XPO1, ANO10, KBTBD7, FAU, TPGS2, KLHL28, GSTZ1, BRI3, AC091212.1, MIR3188, RBIS, ENSG00000232098,
IDH3A, ZNF343, AL031056.1, ENSG00000237276, ESS2, TSPAN31, YAF2, SRF, SUCLG2, SETX, TXNL4B, ENSG00000274259, ILF2, BUB3, ENSG00000260170, PDE6D, KIF20B, ARHGEF10, DDX5, MEA1, RSRC2, CCDC34, PIK3C2A, ZNF8-ERVK3-1, NUP42,
ZNF195, PAN2, NUFIP2, ATXN3, APLP2, ENSG00000254791, RRP9, LSM10, SPCS3, AC004771.4, ASB7, NPAT, FAM76A, DOLPP1, PIP5K1A, XBP1, PPP1R3B, PACSIN1, LPCAT3, ENSG00000249141, RHOC, MLH1, WDR87, PKP4, HOXB7,
GTF2F1, ADD1, AC007448.3, ENSG00000272524, OSCP1, SCYL3, ZNF226, IL23A, INTS11, RPS6KA5, PSAP, H2AC25, ENSG00000269755, CDC25C, PRR14, CDKN2D, CRK, NME9, INPP5B, THYN1, PALB2, RALGAPA2, HSPA1B, SRGAP2C, MTREX,
HELB, AC068473.5, KANK3, SLU7, PAIP2B, COL23A1, MVB12A, BCL2L13, EPM2AIP1, TMEM198B, TMEM232, SHMT1, CR1L, TM2D1, AIP, NEK11, SLC35B4, LNCOC1, ENSG00000240180, CNN2, ENSG00000230084, FTCD, SLC12A4, ENSG00000240790, H2AC20,
PKM, STMN1, SC5D, ENSG00000267001, PWWP2A, DNAL1, RNU6-822P, NUDT16L1, HIBADH, CCNYL1, DIS3, H2AC13, RPLP1, ENSG00000256646, NDUFA6, PSMD11, Z99572.1, TMEM45B, ENSG00000272662, E2F3, SIX4, PER3, TMEM217, LINC01089, IRF1,
ZNF714, PDIA6, ENSG00000258633, ACLY, SRGAP1, DLX2, OLMALINC, MVK, CDCA3, EBF1, FEM1A, CASP2, TTC9C, LRP3, PDIA4, MAP3K7, NLRP4, MKI67, ARFIP2, ZNF736, EXTL2, ENSG00000262950, ZFYVE26, RP2, SCHLAP1,
AC079305.3, WWOX, AC145285.6, ZNF320, CREB3L1, ENSG00000267750, DDX59-AS1, KLF15, KIF3C, CTTNBP2NL, SMPD4P1, MAT2B, AC084398.2, MAMSTR, MCM6, SARNP, ZNF182, NDUFV1, CATSPERG, RPL3L, PIH1D2, SEPTIN2, PPP2R3B, MIR5189, DERL2,
TENT5C, TUBA1A, PAX9, TXNL1, LDLRAP1, RPIA, SEPTIN7, CNEP1R1, ISCA2, ABCA15P, GGPS1, CSNK1G3, ZNF654, CCT6B, DACT3-AS1, BLOC1S5, SDCCAG8, GTPBP4, MRTFA, DDX56, FGFR1OP2, ZNF8-DT, THUMPD3, PEMT, H2AZ2,
RPL14, CNNM2, IWS1, HMGB1, PIGBOS1, TRIM59-IFT80, ZNF184, GLRX5, ZNF805, LMAN1, PANK3, TLL2, ZNRF2, COPE, LOC100996437, H2BC5, SCARB1, ENSG00000229766, AC103591.3, ARL6IP1, SNAI3-AS1, VAMP1, MCM3AP-AS1, MR1, HEY2-AS1,
THRAP3, ENSG00000256632, RANGRF, INSIG1-DT, CDK1, SREBF2, AC092117.1, RNF13, LRRC8B, RPL13A, PABPN1, VMA22, GSPT1, PRDM10-DT, CWC15, RNF168, ITPK1, COPRS, USP2-AS1, ASPHD1, ZNF687, ZNF433-AS1, WBP2, SLC2A4, HERC2P2,
WDR53, ENSG00000276528, KRT19, NUMA1, ING1, CDCA8, SERINC3, NSMCE1-DT, ARRDC3, RPL13, NUSAP1, MAP3K9-DT, AC244034.2, GATAD2A, PGK2, PJVK, PLCXD1, AC090527.3, TMBIM6, LAMTOR4, SELENOK, ZNF691, NR4A2, BRSK2, XRCC3,
CDKN3, C13orf42, PRDM11, SMG9, P4HB, BEST1, SMIM12, TSPYL2, CCNL2, ZNF20, GPBP1L1, ZKSCAN5, WDHD1, LINC01353, FIS1, ZNF431, ENSG00000265342, SP4, C16orf95, ADAT2, GFOD1, TOB1, ZNF613, SQLE-DT, POLR2I,
HOXC13, CAPN10-DT, PEX7, TPX2, CTSF, TENT5C-DT, NUP62CL, MTF1, GNG7, BAK1, MAN1A2, AC007834.1, MACIR, FAM228B, FOXL2NB, PHKB, JUP, TFPT, GATA3-AS1, HDLBP, ZNF559, KXD1, ENO1, CEP57, ENSG00000273106,
ACOT8, INKA2, PCSK4, WDR59, SAFB, H2BC4, LINC00642, TMX2, Telomerase-vert, ENSG00000262728, CD2BP2, SESN3, PAGE4, BCKDHB, PGLYRP2, SREBF1, ZNF703, TDRG1, CAPN10, ENSG00000197099, DIDO1, CDC20-DT, LINC02953, TMT1A, HDHD5,
AAGAB, FICD, PPP3CA, SMG1, UBL7-DT, TRMT10B, AL590705.1, SOD1, MAN2B2, CLCN6, ENSG00000235790, STX7, ADAM17, DEPDC1, GORAB, FAM156A, TRMT1L, YIF1B, CT47C1, AC013394.1, CLDND1, CREG1, ENSG00000263063, RASL11B, GET3,
EDEM3, SEMA6C, STAC2, INSM2, PTPN12, PIH1D1, ZNF213, PIBF1, ENSG00000268858, NUCLEOLIN, ENSG00000257303, HDAC11, AP2M1, G6PD, PRKD2, BCAR1, TPCN1, ZMYND19, RNU12, SGO2, ARFGAP2, FAM221B, ZNF687-AS1, AL139288.1, PIDD1,
DAZAP2, MROH1, BX284668.6, UQCC5, GANAB, ZNF75D, ENSG00000214796, RORC, TINF2, ZCCHC8, SHC4, ZNF14, PNKP, KIFBP, NARF, FAM222A, ANKRD54, ENSG00000262587, ENSG00000266929, AFG2B, SLC46A3, INHBE, HRAS, PTH2R, ZNF224,
ENSG00000255139, BLVRB, MTMR12, SMTN, SNORA57, PTRH1, IRS2, TEKT3, H1-3, ARAF, LRP2BP, AC231533.1, TTF2, AC026458.2, H2AZ1, NARS1, MAP3K3, SNRPD2, GOLPH3L, SPOUT1, SLC4A8, IKBIP, LRPAP1, LINC02633, ZNF213-AS1,
LOC105370532, MMS19, DHTKD1, SELL, ENSG00000249898, TTC19, MSH5-SAPCD1, CCDC47, MXD4, EMC9, CYB561A3, NRARP, DESI1, CNTN5, SQLE, PPP2R5E, CYB561D2, PRORP, FH, CERS6, COG3, METTL8, ZNF512, R3HDM1, PITX2,
MRPL32, ENSG00000256030, CTH, GM2A, MOCS1, SIL1, RIIAD1, CNIH3, UBE2M, CIAO2A, PPIE, HACL2, AC007923.1, CTNNBL1, LOC124900275, SLC9A5, SOX2-OT, FXR2, SDHC, SUPT20H, TSPAN33, SLC30A6-DT, PEX19, SGMS1, PDLIM7,
FLAD1, PPCDC, ENSG00000266969, PPWD1, IFT74, DAGLA, NKPD1, SELENOO, C19orf81, P4HA2-AS1, AP1B1P1, PLAC1, PIP4K2B, ENSG00000267751, GPC2, GATA2, IPO5, SSX7, CGN, CMIP, PAK4, TLNRD1, FAM227B, PIAS4, PLK4,
FAM229B, MIR3659HG, TNS2-AS1, AC104389.5, PPP2R5C, SLC17A5, DNAI4, GOLT1B, ENSG00000260342, C12orf57, SEPTIN7P11, ENSG00000214106, COPS3, CABIN1, CASC11, CARS1, KIAA1328, FRG1CP, MIR3181, PAGR1, ENSG00000245552, LTN1, MRFAP1L2, ENSG00000256943, MRPL40,
TMEM11-DT, SGSM3, SPATC1L, TMEM263, ANKRD27, ENSG00000237298, SRP19, MIR6790, RNF32, APTR, DENND4A, INTS3, STRIP2, ACTMAP, LBR, DNAAF8, ENSG00000268163, DNAJC19, ENSG00000272693, NSMF, ARL17A, ZNF644, SYNM, ENSG00000260874, LCA5,
RAB11FIP4, YWHAB, PPP2R5B, RAB3D, NUP214, C12orf76, SLC27A1, ENSG00000231304, Z93241.1, RBM6, NFYC, OSBPL3, ENSG00000273269, CDC42BPB, CNPY4, DDX24, GRHL1, LARP7, ID1, PCBP3, RPL3, POLE, TMEM183A, POLD2, PDHA1,
LRRC28, VPS50, SLC38A12, ATP6V0A1, NUP43, ENSG00000196951, FANCM, GLA, DYRK3, WARS2, ARHGEF19, ENSG00000187172, TAF4B, CNPY3, MSH5, MAPK7, TBC1D9, UAP1, MEN1, MRPL10, AC120024.1, CCDC171, LIPT2-AS1, ENSG00000255236, GOLGA5,
STRBP, SLC4A8-AS1, NCOA2, AC011466.1, SYCE3, RAB11A, NUTF2, RPL35, LRIG2, POC5, HMOX2, DDX41, BTD, ZNF451, RBM3, ARMH1, ARF3, MNT, VIRMA, AC090360.1, CBX2, MAST4, NIFK, ZC2HC1C, MIR4479,
PNPLA6, LRRC14, SEMA4A, AF111167.1, MRPL51, BTN2A2, WTAP, PCAT7, ZNF514, SCLT1, PIN1, GLS2, MTMR14, RIC8B, LONRF3, RNU2-17P, EHD1, AC008443.3, ENSG00000204060, ENSG00000260735, CS, TSNAXIP1, E4F1, ADAMTS10, NBR2,
ENSG00000214439, CCDC15, LOC105371083, HNRNPL, PIM3, RPS19, TBC1D10A, MRPS30-DT, TENT5A, AURKB, ARL2-SNX15, ENSG00000280571, STT3B, CDC20B, COQ8A, SELENOS, ENSG00000268870, INO80E, RPUSD1, PHF6, ISG15, GFPT2, TMEM50B, LETM1, ZBBX,
AC002310.2, TIMM9, ALKBH6, ENSG00000283627, NCK1, POLD4, MRPS18B, ST6GALNAC3, ME2, POLR3F, FAM86DP, SFXN2, MITF, MAPRE1, PYCR3, VEZT, NUP58, CASP9, SEC14L5, RUBCN, RNVU1-6, ANKRD12, TAF6L, ENSG00000258655, SLC35A3,
DALRD3, ZFAND2A-DT, ALDH1L1, PNRC1-DT, ZDHHC24, C3orf18, SYVN1, SLC1A3-AS1, ZNF69, ENOX2, INTS6L-AS1, C10orf143, ZBTB7C, TRIOBP, VRK1, ENSG00000267340, FBXO24, GLCCI1, ISY1-RAB43, HBP1, FBXL8, INCENP, YWHAQ, CNIH2, GOT1,
ZNF280A, PCNA, SNX8, TSKU-AS1, IL6ST, CUL3, PHKG2, BICRA, MIEF2, NRAV, BX546450.1, ACTG1P25, HMGCR, EIF4E, PES1, SERTAD2, PIN1-DT, CCNK, POLA1, SORT1, ENSG00000262481, ENSG00000267268, MLX, PPP3CA-DT, SYNGAP1,
CTNS, NARF-AS2, MIR193BHG, PMEL, SPAG4, VPS29, ENSG00000279539, ENSG00000224647, STAC3, KIF20A, PLTP, MIR17HG, IRF2, CNDP2, CETN2, IFI6, LUC7L2, WNK1, ENSG00000159216, SPG21, LAMP2, GPR108, SP3, ENSG00000246982, NMT1,
IFT70B, GUK1, HSPE1-MOB4, IFRD1, POC1A, ERI3, CDC42BPG, ELP6, LNC-LBCS, CAPN15, AP3D1, TRAF2, SUMO2P13, CDPF1, NCBP2AS2, FYN, INVS, TGFB1I1, MED8, EEIG1, TES, DNAJC4, CALCOCO1, AKR1C1, SAMD4B,
CAND1, HLA-DQB1, NME7, GTPBP2, FLYWCH1, GPHN, POLR3A, AC020922.4, F11R, BICD2, ARRDC2, FBRS, GART, TIMM21, CYB5A, DICER1, AKT2, ENSG00000178882, DNAJB5, RBM15, H2BC11, HEATR5A-DT, ENSG00000254860, ENSG00000254692, OTUD6B,
RPLP2P4, ENSG00000249494, RTN2, ENSG00000269546, TMEM138, ZNF680, HNRNPM, TMEM11, PARP16, PFN4, POLR2K, JAKMIP1-DT, LINC01257, POLR1H, ENSG00000230955, RAB11B, HOXA1, TRAIP, MAP1B, ADAM10, ENSG00000256566, CFAP119, ENSG00000166272, ENSG00000279959, MCM5,
TMEM126A, RNF41, LINC00856, ZNF225-AS1, DRC10, CHD9, COPS4, AMER1, AL358613.2, PRMT1, MIA, PANK2, RPL23AP79, C19orf47, WDR46, FUZ, RNF20, ZNF555, HAND2, IRF2-DT, ENSG00000216331, NDRG4, TRABD-AS1, RFXANK, CCDC61,
ENSG00000214347, DNAAF4-CCPG1, ABHD8, DKKL1, MIR3178, SUN2, TTLL5, IFT54, DAAM1, ENSG00000269026, FOXA3, PSMB1, YPEL2, TFG, SYT5, CEP112, CFAP54, PQBP1, PARD6B, DCTN2, ENSG00000255507, ZNF772, ZFAND2A, C22orf39, RNU1-2,
FERRY3, CEP44, ENSG00000259425, LINC03065, POLG-DT, LINC00863, FNBP4, CCNT1, LINC02166, TASOR2, HINT2, SLC9C2, HNRNPLL, CCDC163, HCG25, NLRP7, RIMOC1, KIF23-AS1, LINC02756, AC093512.1, HCP5, ZNF449, HSPBP1, H2AX, USP20,
MPC1, MBD4, ATOSB, IBTK, CLIC1, HLX, LINC01126, AL358472.4, CCZ1B, RECQL5, EPOR, ZNF253, PSMD3, TREX1, FIZ1, SLC25A11, DDOST, RBM27-POU4F3, MYBL1, CENPU, GRWD1, CDK7, COX8A, ENSG00000233656, FBXL17,
ENSG00000258465, SMAD6, KBTBD13, ZMAT2, AC022182.1, NCOA4, MCM9, AC010333.3, AC127496.5, MNMIP1, WBP1, PBX4, SERTAD1, TTBK2, MTCH1, SPTBN4, COQ7-DT, CYB561, CIT, FAXDC2, BAIAP2-DT, HLA-DPB1, CLP1, KCNK9, THAP9,
API5, HK1, RHBDD2, TIMM17B, IQGAP1, AC127002.2, CCDC18, GDE1, LYST, SERPINE2, TMEM38A, MLYCD, H3-3A, AC084018.1, ATP5F1B, GAS5, MIR4999, HYCC1, SLC15A4, STAG1-DT, MRE11, ENSG00000257052, PLEKHG2, HOTAIRM1, IARS1,
CFAP410, PITPNA-AS1, FLACC1, UGP2, NUDT2, DNAJC12, CDS2, RAD9B, HLTF, ENSG00000269533, TRAPPC9, AC007603.1, GIPC1, WDR81, ENSG00000244560, SLC7A11, ENSG00000260778, PIK3R3, ZCWPW1, GNB2, SNRPD3, SMIM2-AS1, RPS2, DIAPH3, SRP14,
MBIP, RBM4, THOP1, LINC01504, COTL1, ENSG00000238290, STK17B, HES6, ODC1, AC117386.2, ENSG00000230400, SNORD59A, C1orf116, EXD1, SLC16A1, UMAD1, ATP6V0E2, PCF11, CHKB, TBC1D12, ZFTRAF1, ACIN1, SRSF6, ZNF586, CD46,
GSK3B, STYX, CLEC4C, NEDD9, ADAM9, PPM1D, CAMKK1, SHPK, RBM39, NUDT21, LINC02901, DNAAF6, AURKA, DCK, ITFG2-AS1, ENSG00000272562, SH3BGRL3, INTS13, UBE2F-SCLY, TEPSIN, ZNF138, MPND, CPTP, ABHD12, MPRIP,
LOC124900291, SNAI2, KRT8, OGG1, RTEL1, IMMT, GPD1L, FANCG, SWI5, EXPH5, LOC124901449, ENSG00000248993, NUP98, LFNG, IFFO1, RBM42, LRGUK, CDCA2, ENSG00000227775, BAG4, HGH1, TMPO-AS1, ZSCAN5A-AS1, FKBP15, TUBB4B,
TMEM184C, WAPL, SLC35B1, LOC100506235, CITED4, SETDB2, CAT, SMIM29, ALDH1B1, TERC, ENSG00000268266, CARD19, MCM10, FBXO33, MFSD12, TOE1, AL354919.2, RAB2B, MAN1A1, BTF3L4, AL034397.2, CGB1, DPF1, HLA-F-AS1, BRMS1,
FZR1, CFAP210, DENND2B, NSUN6, PLEKHH2, NDUFV1-DT, MEGF9, OSER1, LOC124904544, MICA, UBE2D2, CFAP36, EAF2, MIER2, ACTN3, ENSG00000250061, PRRC2A, SH2D3A, VKORC1, ENSG00000261420, RN7SKP175, EPC2, METTL15, POU3F2, ENSG00000261811,
SLC26A6, ENSG00000227864, DESI2, ANKHD1-DT, RPRD2, ERO1B, RALGPS1, RNU2-2, CALR, AC087190.2, ZSCAN2, ENSG00000231294, ENSG00000283635, CD74, PLA2G4E-AS1, PCYT1A, KIAA0586, H2AC8, BMF, CISH, RPS6KA1, ASB9, MYO19, TBC1D17, PTPRA,
ENSG00000130703, EP300, PSRC1, GINS1, HSPA8, NCK1-DT, GUCD1, ENSG00000205794, C9orf78, IFITM1, RIOK3, RNPS1, GRK6, SLC35D4, AC018755.1, TNFRSF10B, LMNB1, AOC1, LINC01742, DOC2A, HDIP1, ELOVL5, ACTL6A, METTL17, IL5RA,
ZNF486, H3C10, SLC25A27, PPP2R5A, HMBOX1, RFC2, TSPOAP1, AC024575.1, HCN3, PHF20L1, NCKAP5L, MCU, H2AC21, HMMR, SLC30A1, LINC00051, GPR146, TLE6, HSPE1, ZMYND8, ACO2, NPC1, BCDIN3D-AS1, ARL6IP6, MID1IP1,
SLC2A1, AUP1, RUFY1, SCLY, VAX2, KCNJ10, DNAJB11, LNCMB1, LRIG2-DT, SPAG5, NAT14, ACKR2, FALEC, KIF18A, SNHG26, S100A1, RPP38, ENSG00000257512, POU5F1, BBS7-DT, PIN4, MED19, G3BP1, TSPAN15, SACM1L,
NRBP1, ITPRID1, GCNT2, PHOSPHO2, BNIP3, TOB1-AS1, DSE, ARHGEF7, SLC25A5, LINC00658, TBC1D10B, ARHGAP5, MPV17L2, ZDHHC8, SOCS5, MIR3646, IFT140, ENSG00000273270, ZNF473, ITSN1, NIPAL1, CINP, NKAIN4, BAIAP2, ATOSA,
AKR1C3, HPCAL4, AL449266.1, PRPF38B, RNASEH2A, DSCR4, ZNF500, ALDH1A2, SVOP, TRIM35, HOXC-AS1, TMEM170A, ACTN1, ADGRV1, FMNL3, DNAJB4, KDM2A, SHBG, AGBL5, CDK5R2, SNHG29, SNORD60, ST6GALNAC6, ABCB6, NCDN,
CRELD1, ANKRD23, GPR85, MAP1LC3B, PLK1, RAB11B-AS1, TUT1, DIXDC1, ZNF552, PADI2, ACE, C4orf46, RNY1, ANKHD1-EIF4EBP3, PPP5D1P, SHOC2, ENSG00000257883, ENSG00000261717, CSKMT, MRPS17, EMC2, ANKRD39, ZNF442, ENSG00000258373, AC022154.1,
MKRN1, GET4, VPS26C, PRCP, BTN2A1, CHRAC1, ENSG00000272145, SHB, AGRN, SOX1, GTSE1, INTS6-AS1, ENSG00000265818, BST2, OSTM1, STAG3L4, FRYL, GK, PATL2, CSE1L, PDXP, LINC00240, ORAI2, PFKFB2, POLR2E,
STK11IP, FKBP8, DLG2, DEK, RWDD4, NDUFAF6, TMED10, PBXIP1, AL359878.1, ENSG00000251298, AC074032.1, TMEM205
